unsaturated fatty acid metabolic process
Mus musculus, Gene Ontology annotations

The chemical reactions and pathways involving an unsaturated fatty acid, any fatty acid containing one or more double bonds between carbon atoms.

Identifier: GO:0033559
Synonyms: unsaturated fatty acid metabolism
Parent terms: is a fatty acid metabolic process
Child terms with annotated genes: unsaturated fatty acid biosynthetic process (43); prostanoid metabolic process (55); arachidonate metabolic process (89); linoleic acid metabolic process (30); lipoxin A4 metabolic process (5); lipoxin B4 metabolic process (2)
Aspect: biological process
Evidence codes: IEA electronic annotation; ISO sequence orthology

Genes annotated directly (1):
- Alox12 (arachidonate 12-lipoxygenase): involved in, IEA; ISO

Further genes annotated to more specific terms (143):
Sigmar1 Pdpn Cyp4a32 Cyp2c67 Cyp2j11 Tbxas1 Cyp2c55 Elovl3 Cyp1a2 Elovl4 Gpx4 Cyp4f15 Akr1c14 Ptgs1 Cyp2c65 Cyp2c68 Mif Ptgs2 Cyp2c23 Akr1b7 Daglb Cyp2d26 Ces2c Gstm7 Cyp2a12
Fabp1 Alox12e Armc5 Akr1c13 Cyp2b23 Elovl1 Cyp4f14 Sphk1 Cyp2d34 Tnfrsf1a Hpgd Fads2 Ptges3l Gpx1 Ces2h Ptgr2 Cyp2d9 Scp2 Ptgds Cthrc1 Cyp2b10 Cyp2u1 Cyp2t4 Elovl6 Cyp4f40
Cyp2s1 Ahr Cyp2d22 Pla2g4f Cyp2e1 Cyp2j13 Cyp4f18 Elovl5 Cyp4a12a Cyp2j12 Scd1 Cyp2c29 Cyp2d10 Ces2f Elovl7 Fads1 Akr1b1 Cyp2c40 Cyp2a4 Aloxe3 Scd4 Ptges Atp6v1b1 Dagla Comt
Pla2g10 Cyp2b9 Cyp4a10 Cyp2c50 Ces2e Cyp2a5 Mgll Cyp2c54 Cyp2j5 Akr1c6 Fads2b Sco1 Cyp2c66 Cyp2j7 Alox8 Ptgr1 Cyp4a31 Cyp4a29 Alox12b Akr1c19 Hpgds Fads3 Alox15 Cyp1b1 Akr1c21
Cyp2c70 Cyp2j6 Cyp2f2 Pnpla8 Ces2a Pla2g2f Scd2 Cyp2c39 Cyp4a12b Ces2g Akr1c18 Prxl2b Ptges2 Scd3 Mgst3 Gstp1 Akr1c20 Ephx1 Cd74 Gstm1 Cyp2j9 Cyp2c38 Cyp2b19 Alox5 Cyp2j8
Cyp4a14 Gstp2 Akr1cl Elovl2 Cyp2d11 Acox1 Gsta1 Cyp2c69 Akr1c12 Ptgis Cyp2c37 Decr2 Cyp4a30b Ces2b Gstp3 Ephx2 Pla2g4a Ptges3
